Gene set: HRD1
Organism: Saccharomyces cerevisiae
Source: YeastEnrichr library PPI Hubs BioGRID 2018
Set type: interaction partners of the named gene

Genes (66):
CYS3, RPT1, PMT2, DHH1, Ube2g2, THR4, BFR1, USA1, TIF2, DER1, DUG1, MET6, HMG1, SSE2, PRC1, UFD1, HSP104, HSP82, TDH2, UBC4, SCP160, OTU1, HSC82, SAC6, DFM1,
UBI4, SPE3, HRD1, TDH1, POB3, ARO1, GDH1, OYE2, HIS4, VAM6, RPP1, FRS1, URA6, UBC1, IDP3, BMH1, EFT2, TIF1, ALA1, PMT1, EFT1, SSA1, UBC7, PDR5, PFK1,
STI1, UBX2, CDC60, HMG2, ACS2, SPT16, OLE1, HRD3, YEF3, YOS9, CDC48, ISW1, SSA2, CCR4, NPL4, KAR2
